Beta importins (IMB)
Drosophila melanogaster, FlyBase gene groups

Identifier: FBgg0000699
Parent terms: subgroup of Importins (IM)

Members (12):
- cdm (cadmus)
- Karybeta3 (Karyopherin beta 3)
- Tnpo (Transportin)
- Cse1 (Chromosome segregation 1)
- Impbeta11 (Importin beta11)
- Ranbp21 (Ranbp21)
- Tnpo-SR (Transportin-Serine/Arginine rich)
- CG8219 (uncharacterized protein)
- emb (embargoed)
- Fs(2)Ket (Female sterile (2) Ketel)
- msk (moleskin)
- Ipo9 (Importin 9)
